# Galactokinase deficiency

Organism: Homo sapiens
Source: Enrichr library Rare Diseases GeneRIF ARCHS4 Predictions
Set type: genes associated with a disease
Resource: https://www.ncbi.nlm.nih.gov/gene/about-generif

Genes (200):
A1BG, A1CF, AADAC, ABCB11, ABCB4, ABCC6, ABCG5, ABCG8, ACAA1, ACOT12, ACOX2, ACSM2A, ACSM2B, ACSM5, ACY1, ADH1A, ADH1C, ADH4, ADH6, ADI1, AFM, AGT, AGXT, AGXT2, AKR1C4,
ALB, ALDH4A1, AMBP, AMDHD1, ANG, ANGPTL3, AOX1, APCS, APOA5, APOC1, APOC2, APOC3, APOC4-APOC2, APOF, APOH, ARG1, ASGR1, ASGR2, ASL, BAAT, BHMT, BHMT2, C1S, C2, C3,
C3P1, C4A, C4BPA, C5, C6, C8A, C8B, C9, CES3, CFB, CFH, CFHR1, CFHR2, CFHR3, CFHR4, CFHR5, CFI, CPB2, CPN1, CPN2, CYP27A1, CYP2A6, CYP2B6, CYP2C18, CYP2C8,
CYP2C9, CYP2D6, CYP2E1, CYP4A11, CYP4A22, CYP4F2, CYP8B1, DCXR, DMGDH, DPYS, EHHADH, ENTPD5, F11, F12, F13B, F2, F7, F9, FABP1, FGA, FGB, FGG, FGL1, FMO3, FMO5,
FTCD, G6PC1, GATM, GBP7, GJB1, GLYAT, GLYATL1, GLYCTK, GNMT, GPT, GYS2, HAAO, HABP2, HAO1, HAO2, HGD, HGFAC, HMGCS2, HNF4A, HP, HPD, HPN, HPR, HPX, HRG,
HSD17B6, HYAL1, INHBC, ITIH1, ITIH3, ITIH4, KNG1, LDHD, MASP2, MAT1A, MBL2, MLXIPL, MST1, MTND4P20, NAT2, NR1H4, NR1I2, OAF, ORM1, ORM2, OTC, PCK1, PCK2, PGLYRP2, PIPOX,
PLA2G12B, PLG, PLGLB2, PON1, POR, PROC, PRODH2, RBP4, RBP5, REEP6, RGN, RP4-608O15.3, RP5-966M1.6, SAA4, SDS, SEC16B, SELENOP, SERPINA1, SERPINA10, SERPINA4, SERPINA5, SERPINC1, SERPIND1, SERPINF2, SHMT1,
SLC10A1, SLC17A4, SLC22A1, SLC22A7, SLC25A47, SLC28A1, SLC2A2, SLC38A3, SLCO1B1, TAT, TDO2, TF, TFR2, TMEM176A, TMPRSS6, TST, UGT1A1, UGT1A3, UGT1A4, UGT2B10, UGT2B15, UGT2B4, UGT2B7, UROC1, VTN
